Gene list: Aryl Hydrocarbon Receptor/Tryptophan Metabolites Signaling
Species: Homo sapiens
Database: Enrichr library Elsevier Pathway Collection
Set type: genes taking part in a curated pathway
Resource: http://www.transgene.ru/disease-pathways/

Genes (11):
DDC CYP1B1 TPH2 IDO2 CYP1A1 DAO TPH1 IDO1 CYP1A2 TDO2 AHR
